# interleukin-1 receptor complex

Organism: Homo sapiens
Source: miEAA, miRPathDB GO Cellular component mature

microRNAs (1):
- hsa-miR-193b-3p
